Organism: Canis lupus familiaris
Source: miRDB v6.0
Method: targets predicted by MirTarget, scored from 50 to 100; a score above 80 is most likely real

Predicted targets, score 80 to 90 (1):
- NRARP (NOTCH regulated ankyrin repeat protein)

Transcript models since retired from RefSeq, score 80 or more (1):
XM_014121513

microRNA: cfa-miR-1249
